# Bone Diseases

Organism: Homo sapiens
Source: Harmonizome dataset HuGE Navigator Gene-Phenotype Associations
Set type: phenotype
Association: gene-phenotype associations by automated GWAS curation
Measurement: genetic association by text-mining

Genes (23):
ADRB2, AQP9, BMP4, COL1A1, CTR9, CYP2C9, EPHX1, ESR1, GSK3B, HTR1B, IGF1, IGF1R, IL1A, IL1B, IL1RN, IL4, NMU, POR, RUNX2, SLC26A2, TNFRSF11B, TPH1, VDR
